microRNA set: negative regulation of synaptic vesicle exocytosis (GO:2000301)
Species: Homo sapiens
Database: miEAA, GO Annotations indirect mature

microRNAs (109):
- hsa-miR-411-3p
- hsa-miR-6754-3p
- hsa-miR-4496
- hsa-miR-8062
- hsa-miR-8059
- hsa-miR-6827-3p
- hsa-miR-19a-3p
- hsa-miR-5692b
- hsa-miR-378a-3p
- hsa-miR-518f-3p
- hsa-miR-181c-5p
- hsa-miR-379-3p
- hsa-miR-6822-5p
- hsa-miR-19b-3p
- hsa-miR-513a-5p
- hsa-miR-378f
- hsa-miR-30a-5p
- hsa-miR-30b-5p
- hsa-miR-378c
- hsa-miR-28-5p
- hsa-miR-3681-3p
- hsa-let-7e-5p
- hsa-miR-3654
- hsa-miR-378d
- hsa-miR-380-3p
- hsa-miR-4261
- hsa-miR-30d-5p
- hsa-miR-216a-3p
- hsa-miR-340-3p
- hsa-miR-580-3p
- hsa-miR-875-3p
- hsa-miR-208a-5p
- hsa-miR-27b-3p
- hsa-miR-378b
- hsa-miR-181d-5p
- hsa-miR-6715a-3p
- hsa-miR-5000-5p
- hsa-miR-18b-5p
- hsa-miR-135a-3p
- hsa-miR-128-3p
- hsa-miR-378h
- hsa-miR-3609
- hsa-miR-26b-5p
- hsa-miR-5692c
- hsa-miR-4471
- hsa-miR-203a-5p
- hsa-miR-6883-3p
- hsa-miR-374b-5p
- hsa-miR-100-5p
- hsa-miR-510-3p
- hsa-miR-651-3p
- hsa-miR-1272
- hsa-miR-337-3p
- hsa-miR-21-5p
- hsa-miR-551b-5p
- hsa-miR-10a-3p
- hsa-miR-6750-5p
- hsa-miR-548c-3p
- hsa-miR-3613-3p
- hsa-miR-6771-3p
- hsa-miR-4473
- hsa-miR-221-3p
- hsa-miR-412-3p
- hsa-miR-4799-5p
- hsa-miR-139-5p
- hsa-miR-3978
- hsa-miR-378e
- hsa-miR-4470
- hsa-miR-4684-5p
- hsa-miR-1-3p
- hsa-miR-4495
- hsa-miR-520f-3p
- hsa-miR-208b-5p
- hsa-miR-30c-5p
- hsa-miR-181a-5p
- hsa-miR-27a-3p
- hsa-miR-181b-5p
- hsa-miR-6837-3p
- hsa-miR-302c-3p
- hsa-miR-1243
- hsa-miR-203a-3p
- hsa-miR-4761-5p
- hsa-miR-155-5p
- hsa-miR-378i
- hsa-miR-4671-3p
- hsa-miR-759
- hsa-miR-4735-3p
- hsa-miR-494-3p
- hsa-miR-30e-5p
- hsa-miR-1268b
- hsa-miR-642b-5p
- hsa-miR-18a-5p
- hsa-miR-512-3p
- hsa-miR-548ah-5p
- hsa-miR-4486
- hsa-miR-129-5p
- hsa-miR-585-3p
- hsa-miR-130b-3p
- hsa-miR-101-3p
- hsa-miR-4638-3p
- hsa-miR-518b
- hsa-miR-422a
- hsa-miR-1277-5p
- hsa-miR-636
- hsa-miR-369-3p
- hsa-miR-454-5p
- hsa-miR-1268a
- hsa-miR-374a-5p
- hsa-miR-122b-5p
